Compound: PIMAVANSERIN
Species: Homo sapiens
Database: Probes & Drugs

Targets (27):
- SLC6A2 (solute carrier family 6 member 2): biochemical pActivity 5.16
- CHRM2 (cholinergic receptor muscarinic 2): biochemical pActivity 5.34
- HTR2B (5-hydroxytryptamine receptor 2B): biochemical pActivity 6.36
- DRD3 (dopamine receptor D3): biochemical pActivity 5.58
- HRH3 (histamine receptor H3): biochemical pActivity 4.54
- APLNR (apelin receptor): cellular pActivity 5.46
- SLC6A3 (solute carrier family 6 member 3): biochemical pActivity 4.89
- ABCB11 (ATP binding cassette subfamily B member 11): biochemical pActivity 4.19
- CX3CR1 (C-X3-C motif chemokine receptor 1): cellular pActivity 5.49
- TBXA2R (thromboxane A2 receptor): cellular pActivity 4.85
- SIGMAR1 (sigma receptor chaperone 1): binding agent
- ADRA1A (adrenoceptor alpha 1A): cellular pActivity 4.94
- ADRB2 (adrenoceptor beta 2): cellular pActivity 5.34
- GPR65 (G protein-coupled receptor 65): cellular pActivity 5.45
- HTR2A (5-hydroxytryptamine receptor 2A): inverse agonist; biochemical pActivity 9.3; cellular pActivity 7.66; drug target
- SLC18A2 (solute carrier family 18 member A2): biochemical pActivity 5.51
- NCF1 (neutrophil cytosolic factor 1): biochemical pActivity 8.56
- GPR35 (G protein-coupled receptor 35): cellular pActivity 5.25
- OPRM1 (opioid receptor mu 1): biochemical pActivity 4.78
- CYP2C19 (cytochrome P450 family 2 subfamily C member 19): biochemical pActivity 4.3
- KCNH2 (potassium voltage-gated channel subfamily H member 2): biochemical pActivity 6.14; cellular pActivity 6.44
- HRH1 (histamine receptor H1): biochemical pActivity 5.5
- CYP1A2 (cytochrome P450 family 1 subfamily A member 2): biochemical pActivity 4.28
- CHRM1 (cholinergic receptor muscarinic 1): cellular pActivity 4.52
- DRD1 (dopamine receptor D1): biochemical pActivity 5.24
- GPR183 (G protein-coupled receptor 183): cellular pActivity 5.36
- HTR2C (5-hydroxytryptamine receptor 2C): inverse agonist; biochemical pActivity 8.53; cellular pActivity 8.0
